GO term: Ino80 complex
Species: Caenorhabditis elegans
Database: Gene Ontology annotations
Description: A multisubunit protein complex that contains the Ino80p ATPase; exhibits chromatin remodeling activity.
Identifier: GO:0031011
Synonyms: INO80 chromatin remodeling complex
Parent terms: is a INO80-type complex; part of nuclear chromosome
Aspect: cellular component
Evidence codes: IBA biological aspect of ancestor; IEA electronic annotation

Genes annotated directly (3):
- mcrs-1 (FHA domain-containing protein): part of, IEA
- ruvb-1 (RuvB-like 1): part of, IBA
- ruvb-2 (RuvB-like 2): part of, IBA
